Organism: Homo sapiens
Source: miEAA, GO Annotations indirect mature

microRNAs (579):
hsa-miR-548ar-5p, hsa-miR-548ar-3p, hsa-miR-3663-5p, hsa-miR-6755-3p, hsa-miR-3921, hsa-miR-125a-5p, hsa-miR-3689d, hsa-miR-7-5p, hsa-miR-4729, hsa-miR-6511a-5p, hsa-miR-372-5p, hsa-miR-1286, hsa-miR-124-3p, hsa-miR-4422, hsa-miR-4766-3p, hsa-miR-4668-3p, hsa-miR-8081, hsa-miR-497-5p, hsa-miR-7156-3p, hsa-miR-4507, hsa-miR-3133, hsa-miR-5194, hsa-miR-5011-5p, hsa-miR-195-5p, hsa-miR-5693,
hsa-miR-3144-5p, hsa-miR-6129, hsa-miR-759, hsa-miR-6751-5p, hsa-miR-520a-5p, hsa-miR-5010-5p, hsa-miR-548c-5p, hsa-miR-548e-5p, hsa-miR-3135b, hsa-miR-149-3p, hsa-miR-4261, hsa-miR-518c-5p, hsa-miR-6821-3p, hsa-miR-5186, hsa-miR-6781-5p, hsa-miR-214-3p, hsa-miR-503-5p, hsa-miR-4703-5p, hsa-miR-193a-5p, hsa-miR-3190-3p, hsa-miR-6777-5p, hsa-miR-149-5p, hsa-miR-505-5p, hsa-miR-4495, hsa-miR-4700-5p,
hsa-miR-3934-5p, hsa-miR-548ab, hsa-miR-339-5p, hsa-miR-548k, hsa-miR-548ay-5p, hsa-miR-7976, hsa-miR-506-5p, hsa-miR-4763-3p, hsa-miR-30e-5p, hsa-miR-185-5p, hsa-miR-30c-5p, hsa-miR-424-5p, hsa-miR-3690, hsa-miR-642a-3p, hsa-miR-491-5p, hsa-miR-6830-3p, hsa-miR-2115-5p, hsa-miR-548d-5p, hsa-miR-126-5p, hsa-miR-132-3p, hsa-miR-510-3p, hsa-miR-211-5p, hsa-miR-3187-3p, hsa-miR-579-3p, hsa-miR-516b-5p,
hsa-miR-7977, hsa-miR-6829-5p, hsa-miR-129-1-3p, hsa-miR-6074, hsa-miR-644a, hsa-miR-103b, hsa-miR-6854-5p, hsa-miR-4684-5p, hsa-miR-5692a, hsa-miR-939-5p, hsa-miR-4699-3p, hsa-miR-516a-3p, hsa-miR-92a-2-5p, hsa-miR-744-5p, hsa-miR-3121-3p, hsa-miR-2909, hsa-miR-495-3p, hsa-miR-4704-3p, hsa-miR-466, hsa-miR-583, hsa-miR-4756-5p, hsa-miR-6797-5p, hsa-miR-6851-5p, hsa-miR-5582-3p, hsa-miR-642b-3p,
hsa-miR-6753-5p, hsa-miR-548w, hsa-miR-4256, hsa-miR-19b-3p, hsa-miR-6499-3p, hsa-miR-1321, hsa-miR-8054, hsa-miR-33b-5p, hsa-miR-3649, hsa-miR-6811-3p, hsa-miR-1343-5p, hsa-miR-6880-5p, hsa-miR-24-2-5p, hsa-miR-423-5p, hsa-miR-6833-5p, hsa-miR-548i, hsa-miR-3925-3p, hsa-miR-4252, hsa-miR-6750-5p, hsa-miR-4701-5p, hsa-miR-3074-5p, hsa-miR-548az-3p, hsa-miR-6827-5p, hsa-miR-548y, hsa-miR-210-5p,
hsa-miR-642a-5p, hsa-miR-4510, hsa-miR-937-5p, hsa-miR-4430, hsa-miR-3163, hsa-miR-10a-5p, hsa-miR-4526, hsa-miR-4732-3p, hsa-miR-6779-3p, hsa-miR-4795-5p, hsa-miR-548aq-5p, hsa-miR-6733-5p, hsa-miR-376a-3p, hsa-miR-5685, hsa-miR-1255a, hsa-miR-221-3p, hsa-miR-1298-3p, hsa-miR-6511b-5p, hsa-miR-98-5p, hsa-miR-4652-5p, hsa-miR-6877-3p, hsa-miR-148b-3p, hsa-miR-27b-3p, hsa-miR-296-3p, hsa-miR-3197,
hsa-miR-6835-3p, hsa-miR-4668-5p, hsa-miR-423-3p, hsa-miR-6873-3p, hsa-miR-145-3p, hsa-miR-374a-5p, hsa-miR-5094, hsa-miR-7162-5p, hsa-miR-6133, hsa-miR-34b-3p, hsa-miR-6506-5p, hsa-miR-764, hsa-miR-520a-3p, hsa-miR-6777-3p, hsa-miR-5187-5p, hsa-miR-665, hsa-miR-140-5p, hsa-miR-6895-5p, hsa-miR-31-3p, hsa-miR-3924, hsa-miR-548p, hsa-miR-33a-5p, hsa-miR-6843-3p, hsa-miR-6758-5p, hsa-miR-16-5p,
hsa-miR-8485, hsa-miR-16-2-3p, hsa-miR-371b-5p, hsa-miR-335-3p, hsa-miR-4719, hsa-miR-627-5p, hsa-miR-3688-5p, hsa-miR-143-5p, hsa-miR-802, hsa-miR-6132, hsa-miR-548f-3p, hsa-miR-181b-3p, hsa-miR-7113-3p, hsa-miR-671-5p, hsa-miR-4667-5p, hsa-miR-513a-5p, hsa-miR-374b-3p, hsa-miR-6086, hsa-miR-4257, hsa-miR-129-2-3p, hsa-miR-1251-3p, hsa-miR-548ak, hsa-miR-6870-5p, hsa-miR-6856-5p, hsa-miR-3153,
hsa-miR-548j-5p, hsa-miR-658, hsa-miR-6731-5p, hsa-miR-532-5p, hsa-miR-548t-5p, hsa-miR-593-3p, hsa-miR-559, hsa-miR-548s, hsa-miR-4441, hsa-miR-6125, hsa-miR-204-5p, hsa-miR-186-5p, hsa-miR-606, hsa-miR-4328, hsa-let-7e-5p, hsa-miR-24-3p, hsa-miR-3910, hsa-miR-373-5p, hsa-miR-6500-3p, hsa-miR-3616-5p, hsa-miR-4666a-5p, hsa-miR-6849-3p, hsa-miR-6501-5p, hsa-miR-4423-5p, hsa-miR-3680-3p,
hsa-miR-26b-5p, hsa-miR-6134, hsa-miR-4687-5p, hsa-miR-874-5p, hsa-miR-6810-5p, hsa-miR-1-3p, hsa-miR-122-5p, hsa-miR-3120-3p, hsa-miR-7-2-3p, hsa-miR-6721-5p, hsa-miR-128-3p, hsa-miR-6803-5p, hsa-miR-744-3p, hsa-miR-412-3p, hsa-miR-6838-5p, hsa-miR-4665-5p, hsa-miR-3150b-3p, hsa-miR-10b-5p, hsa-miR-548a-3p, hsa-miR-93-3p, hsa-miR-616-5p, hsa-miR-6754-3p, hsa-miR-7844-5p, hsa-miR-8063, hsa-miR-4699-5p,
hsa-miR-3908, hsa-miR-3192-5p, hsa-miR-193b-3p, hsa-miR-125a-3p, hsa-miR-873-5p, hsa-miR-3918, hsa-miR-4443, hsa-miR-548ae-5p, hsa-miR-371a-5p, hsa-miR-9500, hsa-miR-6766-5p, hsa-miR-6823-5p, hsa-miR-15a-5p, hsa-miR-6504-3p, hsa-miR-6804-5p, hsa-miR-223-5p, hsa-miR-17-5p, hsa-miR-3184-5p, hsa-miR-3191-3p, hsa-miR-4799-5p, hsa-miR-4522, hsa-miR-548v, hsa-miR-619-5p, hsa-miR-204-3p, hsa-miR-7151-3p,
hsa-miR-3620-3p, hsa-miR-6130, hsa-miR-1227-3p, hsa-miR-608, hsa-miR-181b-2-3p, hsa-miR-324-5p, hsa-miR-26a-5p, hsa-miR-345-3p, hsa-miR-4722-5p, hsa-miR-214-5p, hsa-miR-6836-5p, hsa-miR-6789-5p, hsa-miR-2467-3p, hsa-miR-542-5p, hsa-miR-504-3p, hsa-miR-4446-3p, hsa-miR-192-5p, hsa-miR-892c-5p, hsa-miR-6877-5p, hsa-miR-6763-5p, hsa-miR-30b-5p, hsa-miR-145-5p, hsa-miR-4752, hsa-miR-6811-5p, hsa-miR-125b-5p,
hsa-miR-654-5p, hsa-miR-484, hsa-miR-4509, hsa-miR-10b-3p, hsa-miR-6081, hsa-miR-6887-5p, hsa-miR-183-5p, hsa-miR-4723-5p, hsa-miR-6834-5p, hsa-miR-4308, hsa-miR-766-3p, hsa-miR-155-5p, hsa-miR-548l, hsa-miR-4438, hsa-miR-1249-5p, hsa-let-7f-5p, hsa-miR-4789-3p, hsa-miR-514a-5p, hsa-miR-107, hsa-miR-548bb-5p, hsa-miR-2277-3p, hsa-miR-548ap-5p, hsa-miR-7847-3p, hsa-miR-7110-3p, hsa-miR-5698,
hsa-miR-187-5p, hsa-miR-6165, hsa-miR-548ad-5p, hsa-miR-6889-5p, hsa-miR-6817-3p, hsa-miR-4795-3p, hsa-miR-6792-5p, hsa-miR-329-3p, hsa-miR-670-5p, hsa-miR-4314, hsa-miR-6077, hsa-miR-4732-5p, hsa-miR-8085, hsa-miR-5006-3p, hsa-miR-6860, hsa-miR-30d-5p, hsa-miR-1343-3p, hsa-miR-652-3p, hsa-miR-513b-5p, hsa-miR-5690, hsa-miR-6822-5p, hsa-miR-3691-3p, hsa-miR-1207-5p, hsa-miR-6739-5p, hsa-miR-548av-5p,
hsa-miR-3611, hsa-miR-6516-5p, hsa-miR-483-5p, hsa-miR-3613-3p, hsa-miR-4803, hsa-miR-4760-3p, hsa-miR-382-3p, hsa-miR-548c-3p, hsa-miR-5582-5p, hsa-miR-4693-3p, hsa-miR-5688, hsa-miR-1301-3p, hsa-miR-3614-5p, hsa-miR-944, hsa-miR-5002-5p, hsa-miR-5047, hsa-miR-6832-3p, hsa-miR-4662a-5p, hsa-miR-548ah-5p, hsa-miR-377-5p, hsa-miR-6895-3p, hsa-miR-548az-5p, hsa-miR-548n, hsa-miR-5696, hsa-miR-4765,
hsa-let-7b-5p, hsa-miR-15b-5p, hsa-miR-4446-5p, hsa-miR-4278, hsa-miR-3664-5p, hsa-miR-575, hsa-miR-194-3p, hsa-miR-6819-3p, hsa-miR-4716-3p, hsa-miR-6858-3p, hsa-miR-3940-5p, hsa-miR-4646-5p, hsa-miR-96-3p, hsa-miR-3619-3p, hsa-miR-6820-5p, hsa-miR-34c-3p, hsa-miR-6765-5p, hsa-miR-455-3p, hsa-miR-4481, hsa-miR-1910-3p, hsa-miR-6730-3p, hsa-miR-650, hsa-miR-4490, hsa-miR-6071, hsa-miR-195-3p,
hsa-miR-6734-5p, hsa-miR-7152-5p, hsa-miR-6127, hsa-miR-6883-5p, hsa-miR-5089-5p, hsa-miR-6837-3p, hsa-miR-4643, hsa-miR-431-5p, hsa-miR-1193, hsa-miR-4755-3p, hsa-miR-548o-5p, hsa-miR-215-5p, hsa-miR-8089, hsa-miR-550b-2-5p, hsa-miR-184, hsa-miR-623, hsa-miR-4524a-3p, hsa-miR-615-3p, hsa-miR-4755-5p, hsa-miR-3678-3p, hsa-miR-520d-5p, hsa-miR-548a-5p, hsa-miR-1255b-5p, hsa-miR-92a-3p, hsa-miR-9-5p,
hsa-miR-10a-3p, hsa-miR-6769b-5p, hsa-miR-4716-5p, hsa-miR-6740-3p, hsa-miR-576-5p, hsa-miR-95-5p, hsa-miR-6848-3p, hsa-miR-3660, hsa-miR-877-5p, hsa-miR-27a-3p, hsa-miR-3609, hsa-miR-4781-3p, hsa-miR-548e-3p, hsa-miR-548as-5p, hsa-miR-222-3p, hsa-miR-4421, hsa-miR-19a-3p, hsa-miR-4690-3p, hsa-miR-4653-5p, hsa-miR-877-3p, hsa-miR-362-3p, hsa-miR-6131, hsa-miR-1827, hsa-miR-3175, hsa-miR-5192,
hsa-miR-3619-5p, hsa-miR-664b-3p, hsa-miR-3162-5p, hsa-miR-769-5p, hsa-miR-4784, hsa-miR-6825-5p, hsa-miR-6832-5p, hsa-miR-4289, hsa-miR-6514-3p, hsa-miR-570-3p, hsa-miR-891a-3p, hsa-miR-21-5p, hsa-miR-4651, hsa-miR-1277-5p, hsa-miR-103a-3p, hsa-miR-4739, hsa-miR-4435, hsa-miR-524-5p, hsa-miR-541-3p, hsa-miR-7112-5p, hsa-miR-548b-5p, hsa-miR-6785-5p, hsa-miR-516b-3p, hsa-miR-24-1-5p, hsa-miR-3616-3p,
hsa-miR-3674, hsa-miR-92a-1-5p, hsa-miR-491-3p, hsa-miR-148a-3p, hsa-miR-646, hsa-miR-92b-5p, hsa-miR-655-5p, hsa-miR-939-3p, hsa-miR-6852-5p, hsa-miR-6782-5p, hsa-miR-761, hsa-miR-5193, hsa-miR-548au-5p, hsa-miR-3612, hsa-miR-4745-5p, hsa-miR-4786-3p, hsa-miR-4293, hsa-miR-4302, hsa-miR-488-5p, hsa-miR-5589-3p, hsa-miR-625-5p, hsa-miR-1911-5p, hsa-miR-3150a-3p, hsa-miR-548an, hsa-miR-3124-3p,
hsa-miR-6756-5p, hsa-miR-4263, hsa-miR-6754-5p, hsa-miR-7109-5p, hsa-miR-4525, hsa-miR-4420, hsa-miR-588, hsa-miR-4728-5p, hsa-miR-5003-3p, hsa-miR-6790-3p, hsa-miR-6882-3p, hsa-miR-3158-5p, hsa-miR-4714-5p, hsa-miR-525-5p, hsa-miR-6873-5p, hsa-miR-548am-5p, hsa-miR-6742-3p, hsa-miR-7705, hsa-miR-4695-5p, hsa-miR-4319, hsa-miR-3942-5p, hsa-miR-6783-3p, hsa-miR-1275, hsa-miR-1226-5p, hsa-miR-8062,
hsa-miR-4644, hsa-miR-590-5p, hsa-miR-3692-5p, hsa-miR-3652, hsa-miR-7-1-3p, hsa-miR-141-3p, hsa-miR-302c-5p, hsa-miR-34a-5p, hsa-miR-4270, hsa-miR-6732-3p, hsa-miR-152-3p, hsa-miR-573, hsa-miR-6824-5p, hsa-miR-3174, hsa-miR-99a-5p, hsa-miR-504-5p, hsa-miR-6866-5p, hsa-miR-8064, hsa-miR-4682, hsa-miR-6818-3p, hsa-miR-6769a-5p, hsa-miR-8055, hsa-miR-7111-5p, hsa-miR-4306, hsa-miR-4661-5p,
hsa-miR-6719-3p, hsa-let-7a-5p, hsa-miR-4776-5p, hsa-miR-1303, hsa-miR-4744, hsa-miR-197-3p, hsa-miR-6795-5p, hsa-miR-6878-5p, hsa-miR-6793-5p, hsa-miR-602, hsa-miR-6794-5p, hsa-miR-190a-3p, hsa-miR-3146, hsa-miR-578, hsa-miR-5699-3p, hsa-miR-548h-5p, hsa-miR-30a-5p, hsa-miR-6841-3p, hsa-miR-5586-3p, hsa-miR-5584-5p, hsa-miR-605-3p, hsa-miR-4676-5p, hsa-miR-410-3p, hsa-miR-181b-5p, hsa-miR-4785,
hsa-miR-1914-3p, hsa-miR-6738-5p, hsa-miR-6840-3p, hsa-miR-6856-3p

microRNA set: RNA 7-methylguanosine cap binding (GO:0000340)
